# abnormality of the gallbladder

Organism: Homo sapiens
Source: Harmonizome dataset HPO Gene-Disease Associations
Set type: phenotype
Association: gene-phenotype associations by mapping disease genes to disease phenotypes
Measurement: association by data aggregation

An abnormality of the gallbladder. (Human Phenotype Ontology, HP_0005264)

Genes (36):
FECH, SEC23B, DHCR7, B3GLCT, ANK1, GPI, HOXD13, PIEZO1, HBB, BPGM, TBX1, LETM1, PFKM, HK1, TPI1, ARSA, PEX19, RFX6, ALDOA, DMPK, UROS, AIRE, FOXF1, ALAS2, NSD2,
NELFA, ABCB4, CYP27A1, ABCB11, BLVRA, ABCG8, FUCA1, BRAF, SC5D, AMACR, PKLR

Link: http://compbio.charite.de/hpoweb/showterm?id=HP:0005264
